Complement Component 4, Partial Deficiency Of
Rattus norvegicus, Rat Genome Database disease ontology annotations

Identifier: DOID:9002625
Synonyms: partial deficiency of complement component 4 due to dysfunctional c1 inhibitor
Parent terms: is a complement deficiency
Evidence codes: ISO sequence orthology

Genes annotated directly (1):
- Serping1 (serpin family G member 1): ISO from CTD; ISO from OMIM; ISO from ClinVar PMID:28492532
